Set: MP_ABNORMAL_LIMB_JOINT_MORPHOLOGY
Species: Mus musculus
Database: MSigDB 2026.2.Mm, Mammalian Phenotype Ontology
Description: any structural anomaly of any joint that is part of a (free) limb
Exact source: MP:0030805

Members (25):
- Col1a2 (collagen, type I, alpha 2)
- Comp (cartilage oligomeric matrix protein)
- Ccn3 (cellular communication network factor 3)
- Bmpr1b (bone morphogenetic protein receptor, type 1B)
- Col9a1 (collagen, type IX, alpha 1)
- Fign (fidgetin)
- Enpp1 (ectonucleotide pyrophosphatase/phosphodiesterase 1)
- Col11a1 (collagen, type XI, alpha 1)
- Fgf9 (fibroblast growth factor 9)
- Tcf7l2 (transcription factor 7 like 2, T cell specific, HMG box)
- Bmal1 (basic helix-loop-helix ARNT like 1)
- Col2a1 (collagen, type II, alpha 1)
- Mdga2 (MAM domain containing glycosylphosphatidylinositol anchor 2)
- Ids (iduronate 2-sulfatase)
- Hoxc10 (homeobox C10)
- Pbx4 (pre B cell leukemia homeobox 4)
- Asah1 (N-acylsphingosine amidohydrolase 1)
- Phex (phosphate regulating endopeptidase homolog, X-linked)
- Idua (iduronidase, alpha-L)
- Bpnt2 (3'(2'), 5'-bisphosphate nucleotidase 2)
- Tnf (tumor necrosis factor)
- Ank (progressive ankylosis)
- Atp11a (ATPase, class VI, type 11A)
- Zeb1 (zinc finger E-box binding homeobox 1)
- Gsc (goosecoid homeobox)
